Organism: Schizosaccharomyces pombe
Source: Gene Ontology annotations
Aspect: biological process
Evidence codes: IBA biological aspect of ancestor; IDA direct assay; IEA electronic annotation; IGI genetic interaction; IMP mutant phenotype

Genes annotated directly (9):
- dbl2 (DNA recombination protein Dbl2): involved in, IMP PMID:27304859
- eme1 (Holliday junction resolvase subunit Eme1): involved in, IDA PMID:11719193; IGI with rec12 PMID:11719193; IGI with rec6 PMID:11719193; IMP PMID:11719193; 1 more
- fbh1 (DNA helicase I, ubiquitin ligase F-box adaptor Fbh1): involved in, IMP PMID:22292001
- mhf1 (protein mhf1): involved in, IBA
- mhf2 (FANCM-MHF complex subunit Mhf2): involved in, IGI with fml1 PMID:20347428; IBA
- mus81 (Holliday junction resolvase subunit Mus81): involved in, IDA PMID:11719193; IGI with rec12 PMID:11719193; IGI with rec6 PMID:11719193; IMP PMID:11719193; 2 more
- rad16 (DNA repair endonuclease XPF): involved in, IBA
- skp1 (SCF ubiquitin ligase complex subunit Skp1): involved in, IMP PMID:22292001
- top2 (DNA topoisomerase II): involved in, IGI with rec7 PMID:9763441; IBA

GO term: resolution of meiotic recombination intermediates
The cleavage and rejoining of intermediates, such as Holliday junctions, formed during meiotic recombination to produce two intact molecules in which genetic material has been exchanged.
Identifier: GO:0000712
Parent terms: is a meiosis I cell cycle process; part of reciprocal meiotic recombination
